Organism: Homo sapiens
Source: ChEA3 tissue library, upper GI
Content: genes co-expressed with the factor in samples of this tissue

Co-expressed genes (300):
HNRNPMP1, SLC25A1P5, TMPRSS6, SYCE1, ABC13-47488600E17.1, RP11-198M15.1, CEACAM3, AC027612.4, RP11-341D18.5, IGHV3OR16-13, RP11-259G18.1, LONRF2P2, GTF2IP3, CTB-187L3.1, ZNF209P, NUDT19P5, CTC-429P9.4, AC005795.1, H2AC7, RP11-557J10.3, SYPL2, FRG1FP, RP1-47A17.1, RP5-875O13.7, RP13-383K5.4,
AC009299.5, DPH3P1, CH17-60O17.7, VSIG8, PBX2P1, ATP5F1AP2, SSTR1, CTD-2370N5.3, CIBAR1P1, INSL3, ITPKA, IFNLR1, RP11-10G12.2, DNASE1L2, LCN10, IL6STP1, CCDC85C, RP3-468K18.7, IGKV1-9, GDF9, F5, IGHD, TPM3P6, MYRIP, ALPK3,
TMEM217, UQCRFS1P1, TAGLN2P1, PEBP4, TNFRSF17, TATDN2P2, ADAM8, AL135787.1, MAST1, RP11-497H16.8, PSD4, SOWAHB, STAG3L1, JADE2, CASTOR2, ASAP2, PROCA1, TFCP2L1, APOBR, TPSB2, TMEM86B, MAST3, ASB1, DENND11, PROB1,
ITGB3, GAS2L1, CIAPIN1, SPATA31H1, IGHV3-23, RP11-152F13.13, SLC9A2, MEPCE, TGFBRAP1, CMTM4, RP11-51L5.7, TPSAB1, PDILT, RAB11FIP4, MGAT5, TRIM25, ZMYND19, WFDC11, TBC1D16, ST18, PDIA3P1, MCTP1, ZZEF1, RDH12, ELMO3,
GRAMD4, NRTN, TCIRG1, RP11-424C20.2, STK16, CHRDL2, TBC1D13, SMPD1, C1orf74, ZGPAT, THOP1, RPRD2, CTD-2561J22.2, SLC2A3P1, IRF2BP1, CEP170B, ARHGEF37, MYO9B, IMPDH1P10, SLC45A3, UNC119B, GATA2, NACC1, IKZF1, SRP68,
PLEKHG6, DAB2IP, ERF, TMEM198B, INSIG1, NCR3LG1, ZC3H4, SLC5A5, PCDHB9, MAPK13, SKIC2, EIF2AK3, SHROOM3, AKAP5, SLC9A5, FIGNL2, DAXX, ELAPOR1, RPL6P27, ZBTB33, ELF4, SPN, RHBDF1, C2CD4B, FOXA3,
RHPN2, ZSCAN20, TMEM94, DNAJC5, TSC2, KIF21B, SPTB, UNC5B, KIAA1614, TUBGCP6, AC007192.4, TPSD1, IGKV1-12, PLXNA1, MGAT1, MNMIP1, AMER1, HERC3, PIM3, BEND3, LLGL1, SPACA4, TMEM267, AC114812.5, GDF1,
MMP24OS, PCID2, SH2B1, TRMT2B, SLC29A4, RP11-5A19.5, SPPL2B, VAC14, MGAT3, KLK3, SECTM1, AHCYL2, RP11-346C16.2, MAPK9, PRB2, WRAP73, CST7, TMEM87B, LRRC4, MST1R, RPS6KA1, ANKRD52, SLC27A3, KLF13, RP11-488C13.1,
REPS2, ELOA3P, TMEM250, GOLGA6L1, EIF4HP2, ARPC4-TTLL3, PRELID1P3, MCM9, C10orf55, GPR75-ASB3, TMEM181, QSOX1, ACSS2, ITGAL, DNAAF8, OSGIN1, HEY2, STUM, SPATA13, MOB3A, KLHL11, LDHAL6FP, PEX16, FOXK1, JMJD4,
DPP9, MROH1, PGAM5, CABLES2, CAPN15, RP11-43P8.2, PTGER4, KCTD10, RPS6KA4, KLHL36, ARAP1, MTCO3P2, ATP8B4, KCNK17, RP11-274B21.3, COG8, RBM17P4, PKD1P1, XXBAC-B476C20.11, CCNJP2, ZBTB40, MAFG, DDI1, RP11-766H1.1, SREBF1,
RP11-424M22.1, MRPL46, ZNF629, C2orf42, H3-4, FCGBP, USP22, ENTPD7, TBC1D24, NLRC5, RP11-497H16.5, GBA2, MLEC, HOXA11, PCNX3, ARRB1, CTD-3222D19.2, INTS1, WDR81, PDXK, RP11-1212A22.1, CYP2AB1P, GYS1, DDX23, SLC45A4,
CCDC87, ARHGEF10L, CD48, ZFYVE26, KRT18P15, H4C16, KREMEN1, ANAPC2, CAD, AP1G1, KCNAB2, H2AZP6, SYNPO, AC129492.1, SBF1, USP35, DNAJB3P, SPATA20, NUTM2HP, SH3GL1, ZNF460, SNX18P9, SP8, RP11-77K12.1, RP11-382D8.3

Transcription factor: GFI1 (growth factor independent 1 transcriptional repressor)
